# camkii

Organism: Homo sapiens
Source: Harmonizome dataset GeneRIF Biological Term Annotations
Set type: biological term
Association: gene-biological term associations from literature-supported statements describing functions of genes
Measurement: association by literature curation

Genes (56):
- ACTN2 (actinin alpha 2)
- AKAP5 (A-kinase anchoring protein 5)
- ANKRD28 (ankyrin repeat domain 28)
- ASIC1 (acid sensing ion channel subunit 1)
- ATP2A2 (ATPase sarcoplasmic/endoplasmic reticulum Ca2+ transporting 2)
- ATRX (ATRX chromatin remodeler)
- BCL10 (BCL10 immune signaling adaptor)
- CALY (calcyon neuron specific vesicular protein)
- CAMK2A (calcium/calmodulin dependent protein kinase II alpha)
- CAMK2B (calcium/calmodulin dependent protein kinase II beta)
- CAMK2D (calcium/calmodulin dependent protein kinase II delta)
- CAMK2G (calcium/calmodulin dependent protein kinase II gamma)
- CAMK2N2 (calcium/calmodulin dependent protein kinase II inhibitor 2)
- CAPN3 (calpain 3)
- CARD11 (caspase recruitment domain family member 11)
- CASK (calcium/calmodulin dependent serine protein kinase)
- CD44 (CD44 molecule (IN blood group))
- CDKN1B (cyclin dependent kinase inhibitor 1B)
- CFL1 (cofilin 1)
- CLCN3 (Cl-/H+ antiporter 3)
- DKK1 (dickkopf Wnt signaling pathway inhibitor 1)
- EGR1 (early growth response 1)
- ETS1 (ETS proto-oncogene 1, transcription factor)
- FLII (FLII actin remodeling protein)
- GABARAP (GABA type A receptor-associated protein)
- GJD2 (gap junction protein delta 2)
- GNA14 (G protein subunit alpha 14)
- GNAQ (G protein subunit alpha q)
- GRIA1 (glutamate ionotropic receptor AMPA type subunit 1)
- GRIN2B (glutamate ionotropic receptor NMDA type subunit 2B)
- GRM1 (glutamate metabotropic receptor 1)
- HDAC4 (histone deacetylase 4)
- IL10 (interleukin 10)
- JUN (Jun proto-oncogene, AP-1 transcription factor subunit)
- LCK (LCK proto-oncogene, Src family tyrosine kinase)
- MAP2K1 (mitogen-activated protein kinase kinase 1)
- MAPK10 (mitogen-activated protein kinase 10)
- NHERF2 (NHERF family PDZ scaffold protein 2)
- PLN (phospholamban)
- PPFIA1 (PPFI scaffold protein A1)
- PPM1F (protein phosphatase, Mg2+/Mn2+ dependent 1F)
- PPP3CA (protein phosphatase 3 catalytic subunit alpha)
- PSMD2 (proteasome 26S subunit ubiquitin receptor, non-ATPase 2)
- PTPRF (protein tyrosine phosphatase receptor type F)
- RAF1 (Raf-1 proto-oncogene, serine/threonine kinase)
- RAPGEF3 (Rap guanine nucleotide exchange factor 3)
- RRAD (RRAD, Ras related glycolysis inhibitor and calcium channel regulator)
- RYR2 (ryanodine receptor 2)
- SHC1 (SHC adaptor protein 1)
- SLC2A4 (solute carrier family 2 member 4)
- SP7 (Sp7 transcription factor)
- SSTR2 (somatostatin receptor 2)
- STAT1 (signal transducer and activator of transcription 1)
- TLR9 (toll like receptor 9)
- TNF (tumor necrosis factor)
- TTN (titin)
